branch elongation involved in salivary gland morphogenesis (GO:0060667)
Homo sapiens, miEAA, GO Annotations indirect mature

microRNAs (4):
hsa-miR-1-3p, hsa-miR-125b-5p, hsa-miR-186-5p, hsa-miR-19b-1-5p
